Organism: Homo sapiens
Source: DSigDB
Evidence: kinase inhibitor profiling, RBC panel

Targets (49):
- RPS6KA2 (ribosomal protein S6 kinase A2): 0.3% of control activity at 0.5uM
- ALK (ALK receptor tyrosine kinase): 12.2% of control activity at 0.5uM
- MARK4 (microtubule affinity regulating kinase 4): 10.75% of control activity at 0.5uM
- PRKCA (protein kinase C alpha): 7.58% of control activity at 0.5uM
- MARK3 (microtubule affinity regulating kinase 3): 13.88% of control activity at 0.5uM
- TSSK1B (testis specific serine kinase 1B): 10.12% of control activity at 0.5uM
- ROS1 (ROS proto-oncogene 1, receptor tyrosine kinase): 1.18% of control activity at 0.5uM
- NUAK1 (NUAK family kinase 1): 3.86% of control activity at 0.5uM
- IRAK1 (interleukin 1 receptor associated kinase 1): 6.43% of control activity at 0.5uM
- RPS6KA1 (ribosomal protein S6 kinase A1): 9.7% of control activity at 0.5uM
- RET (ret proto-oncogene): 0.52% of control activity at 0.5uM
- NTRK1 (neurotrophic receptor tyrosine kinase 1): 1.64% of control activity at 0.5uM
- FER (FER tyrosine kinase): 5.9% of control activity at 0.5uM
- JAK2 (Janus kinase 2): 5.58% of control activity at 0.5uM
- MAP4K5 (mitogen-activated protein kinase kinase kinase kinase 5): 4.18% of control activity at 0.5uM
- MAP3K3 (mitogen-activated protein kinase kinase kinase 3): 5.86% of control activity at 0.5uM
- PKN1 (protein kinase N1): 10.28% of control activity at 0.5uM
- FLT3 (fms related receptor tyrosine kinase 3): 5.27% of control activity at 0.5uM
- BMX (BMX non-receptor tyrosine kinase): 13.71% of control activity at 0.5uM
- MAP3K9 (mitogen-activated protein kinase kinase kinase 9): 1.49% of control activity at 0.5uM
- MAP4K2 (mitogen-activated protein kinase kinase kinase kinase 2): 5.68% of control activity at 0.5uM
- MAP4K4 (mitogen-activated protein kinase kinase kinase kinase 4): 0.43% of control activity at 0.5uM
- CAMKK2 (calcium/calmodulin dependent protein kinase kinase 2): 3.88% of control activity at 0.5uM
- PHKG1 (phosphorylase kinase catalytic subunit gamma 1): 1.76% of control activity at 0.5uM
- DSTYK (dual serine/threonine and tyrosine protein kinase): 9.91% of control activity at 0.5uM
- NTRK2 (neurotrophic receptor tyrosine kinase 2): 0.81% of control activity at 0.5uM
- STK3 (serine/threonine kinase 3): 3.07% of control activity at 0.5uM
- RPS6KA6 (ribosomal protein S6 kinase A6): 4.2% of control activity at 0.5uM
- RPS6KA3 (ribosomal protein S6 kinase A3): 5.93% of control activity at 0.5uM
- MINK1 (misshapen like kinase 1): 2.48% of control activity at 0.5uM
- MARK2 (microtubule affinity regulating kinase 2): 11.77% of control activity at 0.5uM
- CHEK1 (checkpoint kinase 1): 7.95% of control activity at 0.5uM
- TAOK2 (TAO kinase 2): 13.35% of control activity at 0.5uM
- TYK2 (tyrosine kinase 2): 2.62% of control activity at 0.5uM
- PHKG2 (phosphorylase kinase catalytic subunit gamma 2): 8.4% of control activity at 0.5uM
- MAP3K11 (mitogen-activated protein kinase kinase kinase 11): 2.19% of control activity at 0.5uM
- CDK5 (cyclin dependent kinase 5): 8.52% of control activity at 0.5uM
- PRKD3 (protein kinase D3): 7.3% of control activity at 0.5uM
- SYK (spleen associated tyrosine kinase): 14.61% of control activity at 0.5uM
- ITK (IL2 inducible T cell kinase): 4.32% of control activity at 0.5uM
- MAP3K2 (mitogen-activated protein kinase kinase kinase 2): 2.96% of control activity at 0.5uM
- STK4 (serine/threonine kinase 4): 3.73% of control activity at 0.5uM
- JAK3 (Janus kinase 3): 2.44% of control activity at 0.5uM
- NTRK3 (neurotrophic receptor tyrosine kinase 3): 0.2% of control activity at 0.5uM
- RPS6KB1 (ribosomal protein S6 kinase B1): 6.71% of control activity at 0.5uM
- LTK (leukocyte receptor tyrosine kinase): 8.79% of control activity at 0.5uM
- TXK (TXK tyrosine kinase): 6.39% of control activity at 0.5uM
- PRKCB (protein kinase C beta): 9.73% of control activity at 0.5uM
- TNK2 (tyrosine kinase non receptor 2): 2.78% of control activity at 0.5uM

Compound: Go 6976
